ADAMTS9-AS2 (ADAMTS9 antisense RNA 2)
Homo sapiens, LncTarD

Positively regulated targets (7):
- ADAMTS9 (ADAM metallopeptidase with thrombospondin type 1 motif 9): Liver cancer, cell proliferation(-);cell migration(-);cell invasion(-); PMID 33850531
- EZH2 (enhancer of zeste 2 polycomb repressive complex 2 subunit): Tongue squamous cell carcinoma, ceRNA(miR-600), cell proliferation(+);cell migration(+);epithelial to mesenchymal transition(+); PMID 30970517
- FOXF2 (forkhead box F2): Ovarian cancer, ceRNA(miR-182-5p), cell proliferation(+);cell invasion(+);tumor growth(+); PMID 30268751
- FOXO1 (forkhead box O1): Clear cell renal cell carcinoma, ceRNA(miR-27a-3p), cell proliferation(-);chemoresistance(-); PMID 31400752
- ITGA6 (integrin subunit alpha 6): Salivary gland adenoid cystic carcinoma, ceRNA(miR-143-3p), cell metastasis(+);PI3K/AKT signaling pathway(+);MEK/ERK signaling pathway(+); PMID 30217729
- PHLPP2 (PH domain and leucine rich repeat protein phosphatase 2): Colorectal cancer, ceRNA(miR-32), cancer progression(+); PMID 31144439
- PTEN (phosphatase and tensin homolog): Breast cancer, ceRNA(miR-130a-5p), cell proliferation(+);apoptosis process(-);chemoresistance(+); PMID 30840279

Negatively regulated targets (2):
- CDH3 (cadherin 3): Esophageal cancer, DNA methylation, cell proliferation(+);cell invasion(+);cell migration(+); PMID 31621118
- miR-130a-5p: Breast cancer, cell proliferation(-);apoptosis process(+);chemoresistance(-); PMID 30840279
